# regulation of intracellular pH

Organism: Caenorhabditis elegans
Source: Gene Ontology annotations
Aspect: biological process
Evidence codes: IBA biological aspect of ancestor; IC inferred by curator; IGI genetic interaction; IMP mutant phenotype

Any process that modulates the internal pH of a cell, corresponding to a change in hydrogen ion concentration.

Genes annotated directly (3):
- vha-20 (Renin receptor-like C-terminal transmembrane spanning segment domain-containing protein): involved in, IMP (occurs in intestinal cell) PMID:26667573
- vha-12 (V-type proton ATPase subunit B 1): involved in, IGI with mec-4 PMID:16005300; IMP PMID:22426883
- vha-14 (V-type proton ATPase subunit D): involved in, IC

Genes annotated directly: involved in, IBA (9):
nhx-5, abts-1, nhx-9, nhx-6, nhx-3, vha-19, nhx-1, pbo-4, nhx-2

Further genes annotated to more specific terms (20):
snpn-1 gphr-1 vha-18 rab-14 vha-2 vha-7 cln-3.1 vha-16 vha-9 vha-1 vha-13 vha-5 F02E9.1 vha-15 spe-5 gphr-2 cln-3.2 ril-2 vha-6 unc-32

Identifier: GO:0051453
Synonyms: cell pH regulation; cellular hydrogen ion homeostasis; cellular pH regulation; pH regulation in cell; proton homeostasis; regulation of cell pH
Parent terms: is a regulation of pH; is a intracellular monoatomic cation homeostasis; is a regulation of biological quality
Child terms with annotated genes: intracellular pH reduction (19); intracellular pH elevation (3)
